Disease: Pitt-Rogers-Danks Syndrome
Species: Homo sapiens
Database: DisGeNET, all sources
UMLS: C0796117
Class: Disease or Syndrome

Score 0.3 or more (8):
- NSD2 (nuclear receptor binding SET domain protein 2)
- FGFRL1 (fibroblast growth factor receptor like 1)
- CTBP1 (C-terminal binding protein 1)
- LETM1 (leucine zipper and EF-hand containing transmembrane protein 1)
- MSX1 (msh homeobox 1)
- WHCR (Wolf-Hirschhorn syndrome)
- CPLX1 (complexin 1)
- WTRS
